# Sterile alpha motif, type 1

Organism: Homo sapiens
Source: Harmonizome dataset InterPro Predicted Protein Domain Annotations
Set type: protein domain
Association: protein-protein domain associations by sequence similarity to domain signatures
Measurement: association by computational motif search

Genes (63):
ANKS1A ANKS1B ANKS4B ANKS6 ARAP1 ARAP2 BFAR BICC1 CASKIN1 CASKIN2 CNKSR1 CNKSR2 CNKSR3 DDHD2 EPHA1 EPHA10 EPHA2 EPHA5 EPHA6 EPHA8 EPHB1 EPHB2 EPHB3 EPHB4 INPPL1
KAZN KIF24 L3MBTL1 L3MBTL3 L3MBTL4 MAP3K20 PHC1 PHC2 PHC3 PPFIA1 PPFIA2 PPFIA3 PPFIA4 PPFIBP1 PPFIBP2 SAMD1 SAMD13 SAMD3 SAMD4A SAMD4B SAMD5 SAMD7 SAMD8 SAMD9 SASH1
SCMH1 SCML1 SCML2 SCML4 SEC23IP SFMBT1 SFMBT2 SGMS1 SHANK1 SHANK2 SHANK3 USH1G ZCCHC14

Link: https://www.ebi.ac.uk/interpro/entry/IPR021129
